RNA topoisomerase activity
Mus musculus, Gene Ontology annotations

Catalysis of the transient cleavage and passage of individual RNA strands or double helices through one another, resulting a topological transformation in RNA.

Identifier: GO:0140226
Parent terms: is a nucleic acid conformation isomerase activity; is a catalytic activity, acting on RNA
Aspect: molecular function
Evidence codes: IEA electronic annotation; ISO sequence orthology

Genes annotated directly (1):
- Top3b (topoisomerase (DNA) III beta): enables, IEA; ISO
